Organism: Gallus gallus
Source: Gene Ontology annotations
Aspect: biological process
Evidence codes: IBA biological aspect of ancestor; IDA direct assay; IEA electronic annotation; ISS sequence or structural similarity

Genes annotated directly (5):
- ANXA2 (annexin A2): involved in, IDA PMID:14697359
- FLCN (folliculin): involved in, ISS; IBA
- HIPK2 (homeodomain interacting protein kinase 2): involved in, ISS; IEA
- HSP90AB1 (heat shock protein 90 alpha family class B member 1): involved in, IEA; ISS
- SDCBP (syndecan binding protein): involved in, IBA; IEA

Genes annotated directly: involved in, IEA (8):
SNW1, THBS1, GIPC1, FERMT1, ZEB2, EP300, STK11, CREBBP

GO term: positive regulation of transforming growth factor beta receptor signaling pathway
Any process that activates or increases the frequency, rate or extent of TGF-beta receptor signaling pathway activity.
Identifier: GO:0030511
Synonyms: positive regulation of TGF-beta receptor signaling pathway; positive regulation of TGFbeta receptor signaling pathway; positive regulation of transforming growth factor beta receptor signalling pathway; up regulation of transforming growth factor beta receptor signaling pathway; up-regulation of transforming growth factor beta receptor signaling pathway; upregulation of transforming growth factor beta receptor signaling pathway
Parent terms: is a regulation of transforming growth factor beta receptor signaling pathway; is a positive regulation of transmembrane receptor protein serine/threonine kinase signaling pathway; is a positive regulation of cellular response to transforming growth factor beta stimulus
Regulates: positively regulates transforming growth factor beta receptor signaling pathway
